ATP2C2-AS1
Homo sapiens, Enrichr library lncHUB lncRNA Co-Expression

Set type: genes whose expression correlates most with the named gene across public RNA-seq samples
Resource: https://amp.pharm.mssm.edu/lnchub/

Genes (100):
IL17RE, DGKQ, PLPP2, EPS8L3, KRTAP5-1, FUT3, BICDL2, KDF1, CANT1, COX19, SPIRE2, LLGL2, TMEM63A, ATP2C2, ARHGEF16, ELF3, RAB25, MYO7B, PPP1R14D, LRATD1, MUC13, TMEM238L, VIL1, PRR15L, CDH17,
ANO9, ANKRD40CL, CEACAM5, RNF43, SLC44A4, SLC26A6, ETHE1, MAPK13, TSPAN8, EPHB2, EPCAM, R3HDML, MNX1, ATP10B, HEPH, ST6GALNAC1, CDX1, SACK1E, CALML4, CDX2, KRTCAP3, ASCL2, CAPN15, ST14, ARRDC1,
SPACA4, MARVELD3, GUCY2C, ATP8B1, LGALS4, TMEM45B, PRSS8, DTX2, RPS6KA1, NOXO1, PTK6, CASP6, ADAP1, CAPN10, ACSL5, GPR35, SLC37A1, TRABD2A, ENTPD6, CLDN7, ABHD17C, STX19, MYH14, IHH, FAM3D,
ARHGAP27, TMEM54, GPA33, TJP3, DNMBP, ELMO3, C5orf52, CKMT1A, BCL2L14, PIGZ, FUT5, GMDS, ETS2, AP1M2, MISP, FUT2, NOX1, C9orf152, SH2D3A, ESRP2, MST1R, BCL2L15, CNKSR1, B3GNT3, POF1B
